GO term: mitochondrial ATP synthesis coupled electron transport
Species: Rattus norvegicus
Database: Gene Ontology annotations
Description: The transfer of electrons through a series of electron donors and acceptors, generating energy that is ultimately used for synthesis of ATP, as it occurs in the mitochondrial inner membrane or chloroplast thylakoid membrane.
Identifier: GO:0042775
Parent terms: is a ATP synthesis coupled electron transport
Child terms with annotated genes: mitochondrial electron transport, NADH to ubiquinone (28); mitochondrial electron transport, succinate to ubiquinone (5); mitochondrial electron transport, ubiquinol to cytochrome c (19); mitochondrial electron transport, cytochrome c to oxygen (23)
Aspect: biological process
Evidence codes: IBA biological aspect of ancestor; IEA electronic annotation; IMP mutant phenotype; ISO sequence orthology

Genes annotated directly (3):
- Dguok (deoxyguanosine kinase): involved in, IMP PMID:30404003
- Mir451a (microRNA 451a): involved in, ISO
- Ndufv3 (NADH:ubiquinone oxidoreductase subunit V3): involved in, IBA; ISO

Genes annotated directly: involved in, IEA; ISO (4):
Ndufa12, Ndufb6, Ndufs2, Ndufv1

Genes annotated directly: acts upstream of or within, ISO (4):
Bid Snca Mtch2 Coq7

Further genes annotated to more specific terms (69):
Uqcrc1, ENSRNOG00000070267, mt-Nd4, Sdhc, Cox7cl1, ENSRNOG00000062467, Ndufb8, mt-Cytb, Cox8a, mt-Nd5, Ndufb3, Sdhb, Ndufs7, Ndufa10, Ndufa11, Uqcr11l1, Sdhd, Ndufs6, Ndufa10l1, Cox7c, Cox5a, Uqcr11, Ndufv2, Cyc1, Uqcrq,
Ndufb9, mt-Nd3, ENSRNOG00000066702, mt-Nd1, LOC120097699, Ndufb3l1, Cox7b2, Ndufs1, Cox7a2l, Uqcrbl1, Sdha, mt-Nd2, LOC120093241, Cox8b, Cox8c, Dld, Cox6a2, Cox7a1, mt-Co3, Bdnf, Cox4i1, Cycs, Uqcrb, Uqcrfs1, Ndufs8,
Coq9, Ndufs3, Ndufc2, Ndufa8, mt-Nd6, LOC100361008, Uqcrh, Cox6a1, Uqcc3, Sdhaf2, Cyct, Ndufb3l3, Cox4i2, Cycsl2, Cox7a2, Cox5b, ENSRNOG00000069425, Cox7b, Uqcr10
